Disease: Waardenburg syndrome type 4B
Species: Xenopus laevis
Database: Alliance of Genome Resources disease annotations
Description: A Waardenburg syndrome characterized by pigmentary abnormalities of the hair, skin, and eyes, congenital sensorineural hearing loss, and Hirschsprung disease that has material basis in homozygous and heterozygous mutation in the EDN3 gene on chromosome 20q13.
Identifier: DOID:0110954
Synonyms: Waardenburg syndrome type IVB; Waardenburg syndrome with Hirschsprung disease type 4B; WS4B
Parent terms: is a Waardenburg Syndrome Type 4
Evidence codes: IEA electronic annotation

Associated genes (2):
- edn3.S (endothelin-3 S homeolog): implicated via orthology, IEA based on EDN3 (Hsa)
- edn3.L (endothelin-3 L homeolog): implicated via orthology, IEA based on EDN3 (Hsa)
